# enpp3

Organism: Homo sapiens
Source: Harmonizome dataset GeneRIF Biological Term Annotations
Set type: biological term
Association: gene-biological term associations from literature-supported statements describing functions of genes
Measurement: association by literature curation

ectonucleotide pyrophosphatase/phosphodiesterase 3. The protein encoded by this gene belongs to a series of ectoenzymes that are involved in hydrolysis of extracellular nucleotides. These ectoenzymes possess ATPase and ATP pyrophosphatase activities and are type II transmembrane proteins. Expression of the related rat mRNA has been found in a subset of immature glial cells and in the alimentary tract. The corresponding rat protein has been detected in the pancreas, small intestine, colon, and liver. The human mRNA is expressed in glioma cells, prostate, and uterus. Expression of the human protein has been detected in uterus, basophils, and mast cells. [provided by RefSeq, Jul 2008] (NCBI Entrez Gene Database, 5169)

Genes (2):
ENPP3, MGAT5B
